PMC5166441 F1
Homo sapiens, Enrichr library PFOCR Pathways 2023

Study: PMC5166441
Set type: genes read from a pathway figure of a published paper
Resource: https://pfocr.wikipathways.org/

Genes (15):
AR, C4A, C4B, C5, C5AR1, C5AR2, C6, C7, C9, CD59, CD59B, CRP, FH, FLNB, TCN1
